Organism: Homo sapiens
Source: Harmonizome dataset GO Biological Process Annotations 2023
Set type: biological process
Association: gene-biological process associations from curated gene annotations
Measurement: association by literature curation

Genes (16):
ARL6 BBS2 BBS5 BBS7 BLOC1S3 BLOC1S5 BLOC1S6 GPR143 MKKS MLPH MREG MYO5A RAB11A RAB11B RAB17 RAB27A

Set: melanosome transport
The directed movement of melanosomes into, out of or within a cell, or between cells, by means of some agent such as a transporter or pore. (Gene Ontology, GO_0032402)
Link: http://amigo.geneontology.org/amigo/term/GO_0032402
